Organism: Homo sapiens
Source: MSigDB 2026.2.Hs, GO biological process

Members (228):
SETD2, H2AB2, CABIN1, H3C1, TAF7L, CHAF1B, H3-4, SMARCB1, H3C15, MCM3AP, POLE3, GTF2A2, H4C3, MED30, TAF11L13, CDT1, TAF1C, RAD51, H4C12, H3-3B, ZNF827, MED24, H4C9, TSPY9, FIRRM,
TSPYL1, TERF1, SHPRH, NFKBIZ, TAF10, TSPY10, GTF2E1, TAF11L6, H3C11, TAF5, H1-5, TSPY3, MED6, H4C5, MED29, MED7, SPTY2D1, CHD1, NAP1L4, MACROH2A2, MED22, NAP1L6P, BAZ1A, CHD2, ZSWIM7,
H4C2, KAT6A, H2BC15, TAF11L9, TAF11L12, MED8, KAT6B, TAF4, H1-6, TSPY4, SSRP1, BRF1, TSPY1, BDP1, TAF11L10, NPM1, H2BC14, H4C16, NAP1L5, UBN1, GTF2A1, H2AX, TAF11L2, H2BC21, MED25,
PADI4, MED19, SETSIP, H2BC7, TSPYL5, ATAD2, MED21, H3C6, H4C14, MED4, TAF8, TSPYL2, RAD51C, H2BC9, H3C14, H2BC4, MED1, TAF13, GRWD1, TAF11L14, HMGA1, MED17, SMARCA5, H3C10, TAF9,
SUPT16H, GTF2E2, CHRAC1, NAP1L3, ASF1A, H1-1, TCF4, TSPYL4, FIGNL1, TAF7, SOX9, DNAJC9, H4C7, TAF1B, H3C3, TAF11L4, H4C8, CHAF1A, SWSAP1, CAND1, H2BC13, H4C1, H3C2, GTF2B, SWI5,
POLR1E, H3C4, SET, BAZ2A, SART3, TAF11L3, H2BC10, TSPYL6, RSF1, BRCA2, UBTFL1, HP1BP3, MED11, TAF11L7, H1-4, TAF6, MED28, HIRA, MED16, RAD52, MED15, MED27, H2AB3, H1-0, RPL23,
MED9, HMGB1, H1-3, NFE2, H2BC3, UBTF, H4C15, DMC1, H3C8, TSPY8, SMARCA4, H1-10, H3C7, H2BC6, PSMC6, ESR1, H4C4, TP53, MPO, MACROH2A1, NAA60, H2BC11, BRF2, MED10, H3C12,
NAP1L2, TBP, SUB1, DR1, H2AC25, CREB1, DRAP1, MED31, TNP1, MED18, SFR1, H2BC8, TAF1, TAF6L, MYC, NASP, MED20, NAP1L1, H3-3A, TAF1L, TSPY2, SPIDR, HMGB2, SMARCE1, TAF12,
CDC45, H4C6, H1-9P, H1-8, TAF2, RRN3, MED23, MED14, H3C13, PIAS1, TAF11, H4C11, SUPT6H, TAF11L11, H4C13, LIN54, UBN2, THRA, HMBOX1, MED26, H2BC1, GTF2H5, UBTFL6, TAF11L8, H1-2,
TAF3, H2AB1, ATAD2B

Set: GOBP_PROTEIN_DNA_COMPLEX_ORGANIZATION
protein-DNA complex organization
Exact source: GO:0071824
